GO term: cohesin loader activity
Species: Rattus norvegicus
Database: Gene Ontology annotations
Description: Facilitating a conformational change to load a cohesin complex around sister chromatids.
Identifier: GO:0061775
Synonyms: cohesin loading activity
Parent terms: is a catalytic activity, acting on DNA
Aspect: molecular function
Evidence codes: IBA biological aspect of ancestor; IEA electronic annotation; ISO sequence orthology

Genes annotated directly (2):
- Mau2 (MAU2 sister chromatid cohesion factor): enables, IBA; IEA; ISO
- Nipbl (NIPBL, cohesin loading factor): enables, IEA; ISO
